Organism: Rattus norvegicus
Source: miEAA, GO Annotations indirect mature

microRNAs (3):
rno-miR-24-3p, rno-miR-27a-5p, rno-miR-350

microRNA set: fatty acid oxidation (GO:0019395)
